# sno(s)RNA-containing ribonucleoprotein complex

Organism: Xenopus laevis
Source: Gene Ontology annotations
Aspect: cellular component
Evidence codes: IEA electronic annotation

A ribonucleoprotein complex that contains an RNA molecule of the snoRNA family and associated proteins. Many are involved in a step of processing of rRNA molecules: cleavage, 2'-O-methylation, or pseudouridylation, but other RNA types can be targets as well. The majority fall into one of two classes, box C/D type or box H/ACA type, which are conserved across eukaryotes and archaea. Other members include the telomerase RNA and the ribonuclease MRP RNA.

Genes annotated directly (2):
- naf1.L (nuclear assembly factor 1 ribonucleoprotein L homeolog): part of, IEA
- mphosph10.L (M-phase phosphoprotein 10 (U3 small nucleolar ribonucleoprotein) L homeolog): part of, IEA

Further genes annotated to more specific terms (12):
- nop58.L (NOP58 ribonucleoprotein L homeolog)
- snu13.S (small nuclear ribonucleoprotein 13 S homeolog)
- snu13.L (small nuclear ribonucleoprotein 13 L homeolog)
- pop7.L (POP7 homolog, ribonuclease P/MRP subunit L homeolog)
- pop1.L (POP1 homolog, ribonuclease P/MRP subunit L homeolog)
- nhp2.L (NHP2 ribonucleoprotein L homeolog)
- nhp2.S (NHP2 ribonucleoprotein S homeolog)
- nop56.L (NOP56 ribonucleoprotein L homeolog)
- pop4.L (POP4 homolog, ribonuclease P/MRP subunit L homeolog)
- rpp38.S (ribonuclease P/MRP 38kDa subunit S homeolog)
- nop58.S (NOP58 ribonucleoprotein S homeolog)
- pop7.S (POP7 homolog, ribonuclease P/MRP subunit S homeolog)

Identifier: GO:0005732
Parent terms: is a ribonucleoprotein complex
Child terms with annotated genes: ribonuclease MRP complex (5); box H/ACA RNP complex (2); box C/D RNP complex (5)
